Gene list: WP_15Q13_3_COPY_NUMBER_VARIATION_SYNDROME
Species: Homo sapiens
Database: MSigDB 2026.2.Hs, WikiPathways
Description: 15q13 3 copy number variation syndrome
Exact source: WP4942

Members (20):
ARHGAP11B, CCL5, CHRFAM7A, CHRNA7, CREBBP, FAN1, FANCD2, FYN, GOLGA8H, GOLGA8O, GOLGA8Q, GOLGA8R, GPR75, GRM6, KAT2B, KLF13, MTMR10, OTUD7A, SERPINH1, TRPM1
